# FYN

Organism: Homo sapiens
Source: miEAA, miRTarBase mature

microRNAs (14):
- hsa-let-7a-2-3p
- hsa-let-7g-3p
- hsa-miR-106b-5p
- hsa-miR-1208
- hsa-miR-125a-3p
- hsa-miR-128-3p
- hsa-miR-34c-3p
- hsa-miR-3924
- hsa-miR-431-5p
- hsa-miR-500a-3p
- hsa-miR-5580-3p
- hsa-miR-584-5p
- hsa-miR-6760-3p
- hsa-miR-93-3p
